Organism: Homo sapiens
Source: miEAA, HMDD precursor

microRNAs (23):
hsa-let-7a-5p, hsa-mir-10a, hsa-mir-1224, hsa-mir-125a, hsa-mir-127, hsa-mir-130b, hsa-mir-145, hsa-mir-146a, hsa-mir-148a, hsa-mir-150, hsa-mir-151a, hsa-mir-155, hsa-mir-198, hsa-mir-21, hsa-mir-221, hsa-mir-223, hsa-mir-3135b, hsa-mir-326, hsa-mir-371a, hsa-mir-423, hsa-mir-638, hsa-mir-654, hsa-mir-663a

microRNA set: Lupus Nephritis
